Organism: Homo sapiens
Source: CellMarker 2.0
Tissue: Tonsil
Condition: normal

Marker genes (1):
- CCR7 (C-C motif chemokine receptor 7): experiment (PMID 30692988)

Cell type: AIRE-enriched cell, Tonsil
Papers: Maturing Human CD127+ CCR7+ PDL1+ Dendritic Cells Express AIRE in the Absence of Tissue Restricted Antigens. Frontiers in immunology 2019 (PMID 30692988)
